Organism: Homo sapiens
Source: HGNC gene groups

Members (5):
- TPGS1
- NICN1
- LRRC49 (leucine rich repeat containing 49)
- TTLL1
- TPGS2

Gene group: Tubulin polyglutamylase complex subunits (TPGS)
References: PMID:15890843, PMID:34782749.
Identifier: HGNC group 2117
